type 1 orexin receptor binding
Canis lupus familiaris, Gene Ontology annotations

Binding to a type 1 orexin receptor.

Identifier: GO:0031771
Synonyms: OX1 orexin receptor binding; type 1 hypocretin receptor binding
Parent terms: is a orexin receptor binding
Aspect: molecular function
Evidence codes: IBA biological aspect of ancestor; IEA electronic annotation

Genes annotated directly (1):
- HCRT (hypocretin neuropeptide precursor): enables, IBA; IEA
